Organism: Homo sapiens
Source: miEAA, MNDR precursor

microRNAs (118):
- hsa-let-7c
- hsa-let-7e
- hsa-let-7g
- hsa-let-7i
- hsa-mir-106b
- hsa-mir-10a
- hsa-mir-1180
- hsa-mir-1234
- hsa-mir-126
- hsa-mir-1273h
- hsa-mir-128-1
- hsa-mir-1296
- hsa-mir-1306
- hsa-mir-1307
- hsa-mir-130a
- hsa-mir-130b
- hsa-mir-132
- hsa-mir-1343
- hsa-mir-139
- hsa-mir-140
- hsa-mir-142
- hsa-mir-143
- hsa-mir-144
- hsa-mir-146a
- hsa-mir-146b
- hsa-mir-148a
- hsa-mir-148b
- hsa-mir-151a
- hsa-mir-152
- hsa-mir-15a
- hsa-mir-15b
- hsa-mir-16-2
- hsa-mir-181c
- hsa-mir-181d
- hsa-mir-182
- hsa-mir-185
- hsa-mir-186
- hsa-mir-18b
- hsa-mir-190a
- hsa-mir-191
- hsa-mir-192
- hsa-mir-197
- hsa-mir-20a
- hsa-mir-21
- hsa-mir-210
- hsa-mir-215
- hsa-mir-219a-1
- hsa-mir-22
- hsa-mir-222
- hsa-mir-223
- hsa-mir-23b
- hsa-mir-25
- hsa-mir-28
- hsa-mir-30a
- hsa-mir-30b
- hsa-mir-30d
- hsa-mir-30e
- hsa-mir-3127
- hsa-mir-3157
- hsa-mir-3173
- hsa-mir-323b
- hsa-mir-324
- hsa-mir-328
- hsa-mir-330
- hsa-mir-335
- hsa-mir-342
- hsa-mir-345
- hsa-mir-3605
- hsa-mir-361
- hsa-mir-3614
- hsa-mir-363
- hsa-mir-375
- hsa-mir-378a
- hsa-mir-410
- hsa-mir-423
- hsa-mir-424
- hsa-mir-425
- hsa-mir-4433b
- hsa-mir-454
- hsa-mir-4659a
- hsa-mir-4677
- hsa-mir-4685
- hsa-mir-4732
- hsa-mir-4746
- hsa-mir-500a
- hsa-mir-500b
- hsa-mir-501
- hsa-mir-5010
- hsa-mir-502
- hsa-mir-503
- hsa-mir-505
- hsa-mir-532
- hsa-mir-548e
- hsa-mir-548g
- hsa-mir-550a-3
- hsa-mir-576
- hsa-mir-584
- hsa-mir-589
- hsa-mir-625
- hsa-mir-6501
- hsa-mir-652
- hsa-mir-660
- hsa-mir-664a
- hsa-mir-671
- hsa-mir-6735
- hsa-mir-6782
- hsa-mir-6783
- hsa-mir-6786
- hsa-mir-6842
- hsa-mir-6852
- hsa-mir-7-1
- hsa-mir-744
- hsa-mir-766
- hsa-mir-7855
- hsa-mir-874
- hsa-mir-92b
- hsa-mir-93
- hsa-mir-98

microRNA set: Neuromyelitis optica
